# PMC3534415-1755-8794-5-26-S1.pdf-0-OLIG2 OLIG2

Organism: Homo sapiens
Source: Enrichr library Rummagene transcription factors
Set type: gene sets mined from supplementary tables of open-access papers
Resource: https://rummagene.com/

Genes (38):
- ADCYAP1 (adenylate cyclase activating polypeptide 1)
- ADGRB2 (adhesion G protein-coupled receptor B2)
- AVPR1A (arginine vasopressin receptor 1A)
- AXIN1 (axin 1)
- BCL2L11 (BCL2 like 11)
- CAVIN1 (caveolae associated protein 1)
- CD8A (CD8 subunit alpha)
- CUL4A (cullin 4A)
- DLX4 (distal-less homeobox 4)
- EIPR1 (EARP complex and GARP complex interacting protein 1)
- EN2 (engrailed homeobox 2)
- EPHA7 (EPH receptor A7)
- FOXA1 (forkhead box A1)
- FOXB1 (forkhead box B1)
- FOXF2 (forkhead box F2)
- GAD2 (glutamate decarboxylase 2)
- GATA2 (GATA binding protein 2)
- GNG4 (G protein subunit gamma 4)
- GRID2 (glutamate ionotropic receptor delta type subunit 2)
- HOXA9 (homeobox A9)
- HOXB13 (homeobox B13)
- HOXD3 (homeobox D3)
- HSF4 (heat shock transcription factor 4)
- IRS1 (insulin receptor substrate 1)
- LHX2 (LIM homeobox 2)
- LMX1A (LIM homeobox transcription factor 1 alpha)
- MEIS1 (Meis homeobox 1)
- NR4A3 (nuclear receptor subfamily 4 group A member 3)
- PDGFRA (platelet derived growth factor receptor alpha)
- PITX1 (paired like homeodomain 1)
- PKD1 (polycystin 1, transient receptor potential channel interacting)
- ROR2 (ROR family WNT receptor 2)
- SLC30A3 (solute carrier family 30 member 3)
- SOX1 (SRY-box transcription factor 1)
- SOX9 (SRY-box transcription factor 9)
- TFAP2B (transcription factor AP-2 beta)
- TOLLIP (toll interacting protein)
- WNT5A (Wnt family member 5A)

Study: PMC3534415
